Organism: Caenorhabditis elegans
Source: Alliance of Genome Resources curated wild-type expression

Genes expressed here (29):
- ins-2 (putative insulin-like peptide beta-type 2): (Nematoda Life Stage, in situ reporter) PMID:11274053
- eat-4 (Major facilitator superfamily (MFS) profile domain-containing protein;putative vesicular glutamate transporter eat-4): (Nematoda Life Stage, in situ reporter) PMID:33378642
- eat-20 (Abnormal pharyngeal pumping eat-20): (Nematoda Life Stage, immunohistochemistry) PMID:10655217
- bbs-1 (BBSome complex member BBS1): (Nematoda Life Stage, in situ reporter) PMID:14520415
- unc-130 (Forkhead box protein unc-130): (Nematoda Life Stage, in situ reporter) PMID:11018016
- che-2 (WD_REPEATS_REGION domain-containing protein): (Nematoda Life Stage, in situ reporter) PMID:10518500
- osm-12 (BBSome complex member bbs-7): (Nematoda Life Stage, in situ reporter) PMID:14520415
- nphp-1 (Nephrocystin-1-like protein): (Nematoda Life Stage, in situ reporter) PMID:15659564
- dmd-3 (Doublesex- and mab-3-related transcription factor dmd-3): (Nematoda Life Stage, in situ reporter) PMID:18550714
- mab-21 (Protein male abnormal 21): (Nematoda Life Stage, in situ reporter) PMID:11500979
- ceh-13 (Homeobox protein ceh-13): (Nematoda Life Stage, in situ reporter) PMID:12812794
- bbs-5 (BBSome complex member bbs-5): (Nematoda Life Stage, in situ reporter) PMID:15137946
- bbs-8 (Tetratricopeptide repeat protein 8): (Nematoda Life Stage, in situ reporter) PMID:14520415
- pkd-2 (Polycystin-2): (Nematoda Life Stage, in situ reporter) PMID:11553327; (Nematoda Life Stage, in situ reporter) PMID:10517638; 2 more
- osm-5 (Intraflagellar transport protein 88 homolog): (Nematoda Life Stage, in situ reporter) PMID:11290289; (Nematoda Life Stage, immunohistochemistry) PMID:11290289
- bbs-2 (BBSome complex member bbs-2): (Nematoda Life Stage, in situ reporter) PMID:14520415
- cat-2 (Biopterin-dependent aromatic amino acid hydroxylase family profile domain-containing protein;Tyrosine 3-monooxygenase): (Nematoda Life Stage, in situ reporter) PMID:10572056
- mab-20 (Semaphorin-2A): (Nematoda Life Stage, in situ reporter) PMID:10648234
- ldb-1 (LIM domain-binding protein 1;LIM interaction domain-containing protein): (Nematoda Life Stage, in situ reporter) PMID:10993673
- lov-1 (Location of vulva defective 1): (Nematoda Life Stage, in situ reporter) PMID:10517638
- arl-6 (ADP-ribosylation factor-like protein 6): (Nematoda Life Stage, in situ reporter) PMID:15314642
- arl-13 (ADP-ribosylation factor-like protein 13B): (Nematoda Life Stage, in situ reporter) PMID:15314642
- mab-23 (DM domain-containing protein mab-23): (Nematoda Life Stage, in situ reporter) PMID:12231628
- sop-3 (Mediator complex subunit 1;Mediator of RNA polymerase II transcription subunit 1.1): (Nematoda Life Stage, in situ reporter) PMID:11171401
- ten-1 (EGF-like domain-containing protein;Teneurin-1;Tox-GHH domain-containing protein): (Nematoda Life Stage, in situ reporter) PMID:15936327
- mec-6 (Mechanosensory abnormality protein 6): (Nematoda Life Stage, in situ reporter) PMID:12478294
- ida-1 (Receptor-type tyrosine-protein phosphatase-like ida-1): (Nematoda Life Stage, in situ reporter) PMID:11086294
- mab-3 (Protein male abnormal 3): (Nematoda Life Stage, in situ reporter) PMID:11003845
- che-13 (Intraflagellar transport protein che-13): (Nematoda Life Stage, in situ reporter) PMID:12651157

Structure: R9AR
Male sensory rays, neuron, striated rootlet
Identifier: WBbt:0003970
Parent terms: is a R9A; is a post-embryonic cell; part of ray 9 right
